# TG(14:0/20:1(11Z)/20:3n6)

Organism: Homo sapiens
Source: Harmonizome dataset HMDB Metabolites of Enzymes
Set type: metabolite
Association: protein-metabolite associations by manual literature curation
Measurement: association by literature curation

Genes (34):
APOA1, APOA4, APOA5, APOB, APOC3, APOE, CD36, CEL, CES1, CETP, CPT1A, CPT1B, CPT2, DGAT1, DGAT2, LIPA, LIPC, LIPE, LIPF, LIPG, LPL, MGLL, MOGAT1, MOGAT2, MOGAT3,
MTTP, P4HB, PLB1, PNLIP, PNLIPRP1, PNLIPRP2, PNPLA3, PNPLA4, SLC27A1

Link: http://www.hmdb.ca/metabolites/HMDB42409
